Organism: Homo sapiens
Source: Harmonizome dataset HPO Gene-Disease Associations
Set type: phenotype
Association: gene-phenotype associations by mapping disease genes to disease phenotypes
Measurement: association by data aggregation

Genes (124):
ACAD9, ACTA1, AGK, AGRN, ANO5, ASAH1, B4GALNT1, BAG3, BCS1L, BICD2, CAPN3, CAVIN1, CCN6, CHRNA1, CHRNB1, CHRND, CHRNE, COA5, COLQ, COQ8A, COX10, COX14, COX20, COX6B1, CYP27B1,
CYP2R1, DDHD1, DNA2, DNAJB6, DNM2, DOK7, DYNC1H1, DYSF, ENO3, FA2H, FASTKD2, FBXO38, FHL1, FIG4, FKRP, FLNC, FOXRED1, GFPT1, GJB1, GLRA1, GMPPB, GOSR2, GYS1, HK1, HSPB1,
HSPB3, ISCU, KBTBD13, KIF1C, LAMP2, LDHA, LMNA, MEGF10, MGME1, MRE11, MTRFR, MUSK, NDUFA1, NDUFA11, NDUFAF1, NDUFAF2, NDUFAF3, NDUFAF4, NDUFAF5, NDUFB3, NDUFB9, NDUFS1, NDUFS2, NDUFS3, NDUFS4,
NDUFS6, NDUFV1, NDUFV2, NEB, NKX2-1, NUBPL, PET100, PFKM, PGAM2, PGK1, PGM1, PHKA1, PIK3R5, PLEC, PLEKHG5, PNPLA2, POLG, POLG2, POMGNT1, POMT1, PRX, PUS1, RAPSN, RRM2B, RSPH4A,
RSPH9, RYR1, SBF2, SDHA, SDHAF1, SETX, SGCD, SH3TC2, SLC25A19, SLC25A4, SLC34A3, SLC5A7, SPART, STIM1, TACO1, TAFAZZIN, TCAP, TGFB1, TGM6, TPM2, TWNK, VCP, VDR, YARS2

Set: functional motor problems
Link: http://compbio.charite.de/hpoweb/showterm?id=HP:0004302
